vitamin D binding
Homo sapiens, Gene Ontology annotations

Binding to vitamin D, any of a group of related, fat-soluble compounds that are derived from delta-5,7 steroids and play a central role in calcium metabolism. Specific forms of vitamin D include calciferol (ergocalciferol; vitamin D2) and cholecalciferol (calciol; vitamin D3).

Identifier: GO:0005499
Parent terms: is a steroid binding; is a vitamin binding
Child terms with annotated genes: D3 vitamins binding (3)
Aspect: molecular function
Evidence codes: IBA biological aspect of ancestor; IEA electronic annotation; TAS traceable author statement

Genes annotated directly (2):
- GC (GC vitamin D binding protein): enables, TAS PMID:1696927; IEA; IBA
- VDR (vitamin D receptor): enables, IBA

Further genes annotated to more specific terms (1):
CYP2R1
